microRNA set: tRNA (carboxymethyluridine(34)-5-O)-methyltransferase activity (GO:0106335)
Species: Homo sapiens
Database: miEAA, GO Annotations indirect mature

microRNAs (133):
- hsa-miR-101-3p
- hsa-miR-106a-3p
- hsa-miR-1252-5p
- hsa-miR-1273h-5p
- hsa-miR-1292-3p
- hsa-miR-134-3p
- hsa-miR-148a-3p
- hsa-miR-148b-3p
- hsa-miR-149-3p
- hsa-miR-152-3p
- hsa-miR-15a-5p
- hsa-miR-15b-5p
- hsa-miR-16-5p
- hsa-miR-1825
- hsa-miR-1827
- hsa-miR-186-5p
- hsa-miR-1910-3p
- hsa-miR-193b-5p
- hsa-miR-195-5p
- hsa-miR-197-3p
- hsa-miR-24-3p
- hsa-miR-2467-3p
- hsa-miR-25-5p
- hsa-miR-27b-5p
- hsa-miR-30b-3p
- hsa-miR-3133
- hsa-miR-3144-5p
- hsa-miR-3151-5p
- hsa-miR-3154
- hsa-miR-3160-3p
- hsa-miR-3173-3p
- hsa-miR-3178
- hsa-miR-3179
- hsa-miR-3185
- hsa-miR-3192-5p
- hsa-miR-328-5p
- hsa-miR-3612
- hsa-miR-3672
- hsa-miR-3689a-3p
- hsa-miR-3689b-3p
- hsa-miR-3689c
- hsa-miR-377-5p
- hsa-miR-383-3p
- hsa-miR-424-5p
- hsa-miR-4257
- hsa-miR-4271
- hsa-miR-4311
- hsa-miR-4316
- hsa-miR-4318
- hsa-miR-4329
- hsa-miR-4434
- hsa-miR-4447
- hsa-miR-4472
- hsa-miR-4487
- hsa-miR-4516
- hsa-miR-4524a-5p
- hsa-miR-4524b-5p
- hsa-miR-4533
- hsa-miR-4537
- hsa-miR-4668-3p
- hsa-miR-4684-3p
- hsa-miR-4716-5p
- hsa-miR-4725-3p
- hsa-miR-4728-5p
- hsa-miR-4747-5p
- hsa-miR-4768-3p
- hsa-miR-4779
- hsa-miR-4781-3p
- hsa-miR-483-5p
- hsa-miR-490-3p
- hsa-miR-491-5p
- hsa-miR-497-5p
- hsa-miR-5008-5p
- hsa-miR-501-5p
- hsa-miR-503-5p
- hsa-miR-5196-5p
- hsa-miR-548ac
- hsa-miR-548ae-3p
- hsa-miR-548ah-3p
- hsa-miR-548aj-3p
- hsa-miR-548am-3p
- hsa-miR-548aq-3p
- hsa-miR-548bb-3p
- hsa-miR-548c-3p
- hsa-miR-548d-3p
- hsa-miR-548h-3p
- hsa-miR-548j-3p
- hsa-miR-548u
- hsa-miR-548x-3p
- hsa-miR-548z
- hsa-miR-556-3p
- hsa-miR-556-5p
- hsa-miR-558
- hsa-miR-5587-5p
- hsa-miR-5703
- hsa-miR-582-5p
- hsa-miR-600
- hsa-miR-6086
- hsa-miR-6089
- hsa-miR-621
- hsa-miR-646
- hsa-miR-6499-5p
- hsa-miR-650
- hsa-miR-6511a-5p
- hsa-miR-665
- hsa-miR-6742-5p
- hsa-miR-6758-5p
- hsa-miR-6770-5p
- hsa-miR-6779-5p
- hsa-miR-6780a-5p
- hsa-miR-6780b-5p
- hsa-miR-6783-5p
- hsa-miR-6785-5p
- hsa-miR-6795-5p
- hsa-miR-6796-5p
- hsa-miR-6799-5p
- hsa-miR-6801-5p
- hsa-miR-6838-5p
- hsa-miR-6856-5p
- hsa-miR-6864-3p
- hsa-miR-6883-5p
- hsa-miR-6885-5p
- hsa-miR-6887-5p
- hsa-miR-6891-5p
- hsa-miR-7106-5p
- hsa-miR-7109-5p
- hsa-miR-7161-5p
- hsa-miR-7851-3p
- hsa-miR-7977
- hsa-miR-8083
- hsa-miR-873-3p
- hsa-miR-874-5p
- hsa-miR-922
